# CTCF_T47D_hg19_1

Organism: Homo sapiens
Source: Harmonizome dataset ENCODE Transcription Factor Binding Site Profiles
Set type: transcription factor binding site profile
Association: gene-transcription factor binding site profile associations by binding of transcription factor near transcription start site of gene in cell line
Measurement: transcription factor DNA-binding by ChIP-seq

Genes (1731):
AAAS, AARS2, ABCA1, ABCA15P, ABCA17P, ABCA2, ABCA3, ABCB10, ABCC5, ABCD4, ABLIM3, ABR, ABT1, ABTB2, ACBD4, ACHE, ACKR3, ACOT1, ACSL3, ACSM1, ACSS2, ACTB, ACTL10, ACTR1A, ACY1,
ADAM15, ADAMTS16, ADAMTS17, ADAMTS19, ADAMTSL2, ADAP1, ADCK5, ADCY4, ADCY5, ADIRF, ADNP, ADPRS, ADRA1B, ADRA2A, ADRM1, ADSS1, AFTPH, AGBL3, AGFG1, AGO1, AGO2, AHCY, AHCYL1, AHSG, AJM1,
AKR1B15, ALAD, ALCAM, ALDH7A1, ALG10, ALG3, ALG5, ALK, ALKAL2, ALKBH2, ALKBH8, ALOXE3, AMZ1, ANGEL1, ANKAR, ANKLE1, ANKRD13B, ANKRD17, ANKRD18A, ANKRD18DP, ANKRD2, ANKRD20A11P, ANKRD20A2P, ANKRD20A3P, ANKRD20A4P,
ANKRD20A5P, ANKRD31, ANKRD36, ANKRD36B, ANKRD39, ANKRD46, ANKRD52, ANKRD6, ANP32B, ANTXR1, ANXA2P2, AOC2, AP3M2, AP4E1, AP5S1, APBA1, API5, APOA1, APOA5, APOBEC3B, APOO, APP, AQP3, AQP7, ARHGAP22,
ARHGAP27, ARHGEF16, ARHGEF17, ARID2, ARK2N, ARL2, ARL2-SNX15, ARL4A, ARL5C, ARL6IP1, ARL8B, ARMC12, ARPC3, ARPC5, ARRDC3, ARTN, ASB6, ASCL2, ASF1B, ASIC1, ASNSD1, ATAD2B, ATF1, ATF7IP, ATG101,
ATG16L1, ATL1, ATL3, ATM, ATMIN, ATOSB, ATP5F1D, ATP5MC2, ATP5ME, ATP5MJ, ATP6V0CP3, ATP6V0D1, ATP6V1A, ATP6V1D, ATP6V1G2, ATXN7L3B, B3GAT2, B3GLCT, B4GALNT1, B4GALT4, BAIAP2L1, BARX2, BASP1, BASP1-AS1, BATF2,
BATF3, BAZ2A, BCAS4, BCL2L1, BCL6B, BCO2, BCR, BCRP2, BECN1, BEND3, BEND6, BICD1, BICD2, BICDL3P, BIRC2, BLVRB, BMP1, BNIP1, BOD1, BOLA3, BOLA3-DT, BPTF, BRF2, BRPF3, BTC,
BYSL, C12orf42, C12orf57, C15orf40, C16orf86, C19orf12, C1orf115, C1orf220, C1orf52, C1QBP, C1QL4, C20orf203, C3orf18, C3orf36, C3orf49, C3orf80, C6orf89, C8G, C9orf163, C9orf40, CA2, CAB39, CACNA1S, CACNB3, CACYBP,
CADM1, CALB2, CALCB, CAPRIN2, CARM1, CARMIL1, CARNMT1, CASKIN1, CASKIN2, CASTOR1, CATIP, CATSPERG, CATSPERZ, CBL, CBLL1, CBLN2, CBX4, CBX6, CCDC110, CCDC124, CCDC144A, CCDC144BP, CCDC144CP, CCDC175, CCDC184,
CCDC59, CCDC6, CCDC71L, CCDC73, CCDC80, CCDC83, CCDC85A, CCDC85B, CCDC87, CCDC88C, CCDC97, CCL1, CCL27, CCPG1, CCR1, CCR10, CCS, CD160, CD1B, CD274, CD300LB, CD300LG, CD6, CD8A, CDC26,
CDC42EP2, CDC50B, CDC73, CDH24, CDK2AP1, CDK5RAP3, CDK9, CDKL4, CDKN2B, CDON, CDRT15P3, CDS2, CEACAM1, CEACAM5, CEBPA, CEBPB, CEBPD, CEBPE, CELF1, CEMIP, CENPB, CENPN, CENPS, CENPS-CORT, CEP135,
CEP43, CEP70, CERCAM, CFAP276, CFAP68, CFAP77, CHAF1A, CHD1L, CHD9, CHP1, CHPF, CHST13, CIAO3, CIART, CILK1, CISD3, CIZ1, CKB, CLCN2, CLDN1, CLEC11A, CLPB, CLSTN2, CLTB, CLU,
CLUL1, CNEP1R1, CNIH1, CNNM2, CNOT11, CNTFR, CNTNAP4, COG2, COIL, COL11A1, COL12A1, COL14A1, COL1A1, COL1A2, COL22A1, COL23A1, COL26A1, COL27A1, COL8A2, COMMD2, COMTD1, COPS5, COPZ1, CORIN, CORO2A,
COX14, COXFA4L2, COXFA4L3, CPE, CPEB3, CPED1, CPNE4, CPNE8, CPS1-IT1, CPSF1, CPZ, CRABP2, CRB2, CRBN, CREB5, CREBZF, CREG2, CRELD1, CREM, CRH, CRKL, CRLF3, CRY1, CSF3, CSMD3,
CSNK1G1, CSPP1, CST9, CTCF, CTHRC1, CTNNA3, CTXN1, CXCL12, CXorf58, CYB561D1, CYB5A, CYB5R1, CYC1, CYP1B1, CYP27B1, CYP46A1, CYREN, DACT3, DAGLA, DALRD3, DAPK2, DCTN1, DCTPP1, DCXR, DDX11L10,
DDX11L2, DDX18, DDX23, DDX27, DDX46, DECR1, DEF6, DEF8, DEK, DENND4B, DENND6B, DENR, DEPTOR, DGAT1, DGKA, DHRS13, DHRS4, DHRS4-AS1, DHRS7, DHX34, DHX8, DIAPH1, DIP2B, DIPK1A, DIPK2A,
DIRAS2, DLK2, DLL3, DLL4, DLX2, DLX3, DMAC2L, DNAAF2, DNAAF3, DNAH7, DNAJC11, DNAJC22, DNLZ, DNM1, DNM2, DNMT3A, DNPH1, DOP1A, DPH7, DPP8, DPY19L1, DPYSL5, DRC12, DRD1, DSEL,
DTL, DTWD2, DTX4, DUSP1, DUSP11, DUSP16, DUSP23, DYNLL1, DYRK3, EARS2, ECE2, ECHDC2, EEF2K, EEIG2, EFHD1, EFNB1, EFNB2, EGR1, EGR2, EHBP1L1, EHD2, EID2B, EIF1B, EIF2D, EIF2S1,
EIF2S3, EIF3F, EIF3G, EIF4EBP1, ELAPOR1, ELAVL3, ELF3, ELF5, ELFN2, ELK4, ELL2, ELMO3, ELMOD2, ELN, ELOVL2, ELOVL4, EME2, EML3, EML5, EMP2, ENC1, ENDOG, ENKD1, EP400, EPB41L4A,
EPB41L4A-AS1, EPB41L4B, EPC1, EPHA4, EPHA6, EPHB1, EPHB3, EPOR, ERBB3, ERCC4, ERLIN2, ERMP1, ESAM, ESCO1, ESPN, ESRP1, ESRRA, ESS2, ESYT1, EXD1, EXD3, EXOG, EXOSC6, EXOSC8, EXT2,
F5, FAABTP, FAF2, FAM133B, FAM162A, FAM171A1, FAM171A2, FAM177B, FAM184A, FAM194C, FAM201A, FAM216A, FAM217B, FAM220A, FAM221A, FAM225A, FAM225B, FAM50B, FAM89B, FANCF, FANCI, FBXO16, FBXO34, FBXO43, FBXW5,
FCHSD2, FDXACB1, FEM1A, FERMT3, FES, FFAR1, FGF1, FGF18, FGF7, FGF8, FGFBP3, FGFR4, FIBP, FIMP1, FITM2, FJX1, FLNA, FLT3LG, FLVCR2, FMC1, FMNL3, FMO4, FNDC8, FNTB, FOXA1,
FOXD2, FRA10AC1, FRG1, FRMD3, FRMD6-AS1, FRS3, FST, FSTL4, FTCDNL1, FUCA1, FUT8, FXN, FXR2, FXYD3, FXYD5, FYB2, FZD8, GAA, GABPB2, GABRA5, GAD1, GADD45B, GADD45G, GALK1, GALNT4,
GALT, GAREM1, GATAD1, GBX2, GCH1, GCLC, GCLM, GDPD5, GFI1B, GFM1, GGT7, GH1, GHR, GINS4, GJC3, GJD3, GK5, GLI1, GLIPR1L1, GLIS2, GLTP, GLTPD2, GMIP, GNAS, GNAT1,
GNPTAB, GOLT1A, GORASP2, GOSR1, GOT2, GPER1, GPN3, GPR142, GPR160, GPR37L1, GPRC5B, GRAMD1C, GRB2, GRIN2A, GRK2, GRK5, GRPR, GSE1, GSTA4, GUCY2EP, GULP1, GUSBP1, GUSBP4, H2AX, H2AZ2,
H4C2, HAPLN1, HAS3, HAUS7, HAX1, HBEGF, HBQ1, HCG25, HDAC10, HDAC5, HDDC3, HECTD1, HEPACAM2, HERC5, HERC6, HES3, HES4, HEXIM1, HGFAC, HIC1, HIF1AN, HINT3, HIPK2, HLCS, HM13,
HMGB3P1, HNF1A-AS1, HNRNPLL, HNRNPUL1, HOOK2, HOXA10, HOXA10-HOXA9, HOXB5, HOXC10, HPD, HRK, HROB, HS1BP3, HS3ST3B1, HSD17B14, HSD17B6, HSD3B7, HSPA2, HTR1A, HTR1E, HYAL2, IARS1, IBA57, ICAM1, IDE,
IDH1, IFT38, IGF1R, IGFBP3, IGFBP6, IGSF11, IGSF9, IL12A, IL15RA, IL17D, IL1RAP, IL1RAPL2, IL6, IL6R, INHBE, INKA1, INPP4B, INSL6, INSM1, INSRR, INSYN2B, INTS1, INTS15, INTS7, IPO9,
IQGAP2, IRF9, IRGM, IRGQ, IRX6, ISLR2, ITGA1, ITGA10, ITM2B, JADE1, JADE3, KAT5, KATNBL1, KAZALD1, KCNA2, KCNB1, KCNE1, KCNE2, KCNG3, KCNH1, KCNH4, KCNK15, KCNK5, KCNQ3, KCNT1,
KCTD15, KCTD18, KCTD6, KDELR1, KDM3B, KDM7A, KEL, KHK, KHNYN, KIF26A, KIF26B, KIFBP, KIFC2, KIRREL1, KISS1R, KITLG, KLC2, KLHDC10, KLHDC8B, KLHDC9, KLK10, KMO, KMT2D, KPTN, KRTAP5-5,
KRTCAP2, L2HGDH, LACTB2, LCOR, LDAF1, LEMD1, LETM2, LGI4, LGR6, LIG3, LIMD1, LINC00229, LINC00574, LINC01011, LINC01551, LINC01600, LINC02210, LINC02716, LINC02875, LINC02908, LINGO1, LKAAEAR1, LLGL2, LMO1, LOC100128076,
LOC100128531, LOC100130950, LOC100130987, LOC100132356, LOC100268168, LOC100287042, LOC100288069, LOC100288181, LOC100505478, LOC100505622, LOC100507140, LOC100507373, LOC100507501, LOC100507577, LOC113230, LOC150776, LOC283194, LOC283299, LOC283731, LOC284009, LOC284294, LOC284632, LOC284837, LOC284950, LOC285847,
LOC286190, LOC339593, LOC344967, LOC440028, LOC440117, LOC63930, LOC643542, LOC646938, LOC648691, LOC653486, LOC728084, LOC729609, LOC730101, LOC730668, LOXHD1, LOXL1, LPCAT4, LPGAT1, LPIN3, LPXN, LRATD2, LRFN2, LRIG2, LRP10, LRP11,
LRRC37A3, LRRC4C, LRRC59, LRRC8C, LRRC8C-DT, LRRK1, LRRTM3, LSG1, LSM11, LTBP2, LUC7L2, LYRM9, LYSMD3, LZTS2, MAFA, MAFB, MAML2, MAN1A1, MAN2A1, MAN2C1, MAP1LC3C, MAP2, MAP2K7, MAP3K5, MAP4K5,
MAP6D1, MAP7, MAPK14, MAPK1IP1L, MAPK3, MAPK8IP3, MAPK9, MAPKBP1, MAPT, MARCHF5, MARK2, MARVELD2, MATN2, MAZ, MB, MC3R, MC5R, MCIDAS, MCM10, MECOM, MED12L, MED13, MED20, MED23, MED4,
MEGF10, MEGF11, MELTF, MELTF-AS1, MESP1, METAP1, METTL25, METTL5, MGAT5B, MGC12916, MICALL1, MIDN, MIEN1, MIF4GD, MIR100HG, MIR1260B, MIR129-1, MIR130A, MIR1322, MIR141, MIR145, MIR153-1, MIR191, MIR1915, MIR1915HG,
MIR193A, MIR200C, MIR2277, MIR26A1, MIR2861, MIR29A, MIR3131, MIR3158-1, MIR3158-2, MIR3185, MIR3613, MIR3615, MIR3651, MIR3663, MIR3678, MIR3925, MIR3939, MIR3960, MIR425, MIR4323, MIR4440, MIR4443, MIR4500HG, MIR4531, MIR4664,
MIR4672, MIR4683, MIR4687, MIR4709, MIR4739, MIR4784, MIR567, MIR589, MIR601, MIR615, MIR638, MIR646HG, MIR663A, MIR770, MIR92B, MIS18BP1, MISO1, MIX23, MMD2, MND1, MOB3B, MORC2-AS1, MPC1, MPLKIP, MRGPRF,
MRPL11, MRPL17, MRPL34, MRPL38, MRPL39, MRPL4, MRPL41, MRPL42, MRPS12, MRPS2, MRPS33, MRPS34, MS4A6E, MTDH, MTERF1, MTF1, MTFR1, MTMR4, MTMR6, MTX1, MUC1, MUCL1, MUS81, MX2, MYC,
MYCL, MYCN, MYCNOS, MYL12A, MYLIP, MYO18A, MYO1D, MYO1H, MYO7A, MYOCD, MYRF, MZT2A, MZT2B, N4BP2, NAA20, NAA50, NABP2, NAE1, NALF1, NBN, NBPF10, NCBP2, NCBP3, NCEH1, NCKIPSD,
NCOA4, NCOR2, NDUFA6, NDUFAB1, NDUFAF3, NDUFAF4, NDUFB10, NDUFB7, NDUFB9, NDUFV1, NECAP2, NECTIN1, NECTIN2, NEDD4L, NEK1, NEK5, NEK8, NEMF, NES, NEURL3, NFATC4, NFE2L2, NFKB2, NFKBIA, NFKBIL1,
NGFR, NHEJ1, NHERF1, NHLRC1, NHSL1-AS1, NIPAL1, NIPBL, NKAIN2, NLE1, NMB, NME1, NME1-NME2, NME3, NOB1, NOC3L, NOG, NOL11, NOL4L, NOL7, NOL9, NOM1, NOP10, NOP53, NOTUM, NOXA1,
NPAS2, NPAT, NPBWR1, NPDC1, NPFF, NPPA-AS1, NPPC, NPR1, NPR2, NPR3, NPY1R, NR2C1, NR2F1, NR4A1, NR6A1, NRARP, NRG2, NRN1L, NRP1, NRTN, NRXN2, NSFL1C, NSG2, NSMCE4A, NT5C,
NTRK2, NTS, NUDT15, NUDT17, NUDT3, NUDT8, NUS1, NXN, NXPH3, NYAP1, ODR4, OLFML3, OPN5, OR2L13, OR4S1, ORAI1, ORC1, OS9, OSBPL3, OSGIN1, OTOP2, OXR1, OXTR, P2RX4, PABPC1L,
PAFAH2, PAIP1, PAIP2, PAK6, PALM2AKAP2, PARL, PARP1, PARP14, PARP3, PATZ1, PAX2, PCBD2, PCBP2, PCDH1, PCDH12, PCDHA11, PCDHA13, PCDHA4, PCDHA5, PCDHAC1, PCDHB10, PCDHB11, PCDHB13, PCDHB17P, PCDHB2,
PCDHB6, PCDHB7, PCDHB8, PCDHB9, PCDHGA10, PCDHGA2, PCDHGA6, PCDHGA7, PCDHGB1, PCDHGB2, PCDHGB5, PCNA, PCNX1, PCP4, PCSK7, PDE4A, PDE5A, PDK2, PDRG1, PDS5A, PDZD9, PEAR1, PELO, PEX10, PEX26,
PGLYRP2, PHAX, PHLDA1, PHLDA2, PIERCE1, PIEZO1, PIGC, PIGH, PIGV, PIGZ, PIM2, PINK1, PINX1, PITPNC1, PITPNM1, PKN3, PLA2G4D, PLCB1, PLCB3, PLCD3, PLCL1, PLEKHG4, PLEKHJ1, PLK2, PLK3,
PLRG1, PLXDC1, PLXNA2, PLXNB3, PMPCB, PNMT, PNPLA7, POC1B, POC1B-GALNT4, POLM, POLR1F, POLR2C, POLR2H, POLR2J4, POLR3A, POLR3B, POLR3E, POM121L2, POMK, POP7, POU2F1, POU2F2, POU2F3, PPA2, PPARD,
PPFIBP2, PPIL4, PPL, PPM1F, PPM1G, PPM1H, PPM1J, PPP1CB, PPP1R3B, PPP1R9A, PPP2CB, PPP5C, PPP6R2, PPY, PRAC2, PRAME, PRDM4, PRDM8, PRICKLE4, PRIM2, PRIMA1, PRKAB1, PRKAB2, PRMT3, PRND,
PRPF18, PRPF38A, PRPF4, PRPF6, PRPH, PRR14, PRSS56, PSMC3IP, PSMC4, PSMD3, PSMD6, PSMD9, PSMF1, PSORS1C2, PTBP3, PTDSS2, PTGR1, PTK6, PTMA, PTPN6, PTPRE, PTPRM, PVRIG, PXN, PXYLP1,
R3HCC1, RAB27A, RAB2B, RAB32, RAB5IF, RAB8A, RABAC1, RAC3, RAD51D, RAD51L3-RFFL, RAD52, RADIL, RALGDS, RAMP1, RARS1, RASAL1, RASD1, RASGEF1C, RASGRP1, RASIP1, RASL11A, RBBP5, RBIS, RBM17, RBM19,
RBM45, RBM4B, RCCD1, RELT, REPS1, RERG, REV1, REXO1, RFFL, RGL2, RGMA, RGMB, RGS20, RGS6, RGS9, RHCG, RHOF, RHOQ, RHOT2, RILP, RIPOR3, RNF126, RNF146, RNF150, RNF152,
RNF214, RNF215, RNF216, RNF216P1, RNF224, RNF24, RNF39, RNF43, RNF7, ROBO2, ROBO3, ROM1, ROR2, RP9, RP9P, RPGR, RPL10A, RPL18A, RPL26, RPL26L1, RPL27, RPL36, RPL38, RPLP0, RPP14,
RPP40, RPS14, RPS15, RPS20, RPS29, RPS3A, RRAGA, RRAGB, RRBP1, RRP1, RRP9, RRS1, RSAD1, RSL24D1, RSPH6A, RTCB, RTN4, RUFY2, RUSC1-AS1, RWDD3, RXFP3, SAA3P, SACK1H, SAMD10, SARS2,
SCAF11, SCAI, SCAND1, SCARNA20, SCGB1C1, SCN2A, SCN5A, SCN8A, SCNN1G, SCRN2, SDC1, SDHAP3, SDK1, SEC14L1, SEC31B, SEC61A2, SECISBP2, SELENOM, SELL, SEMA5B, SEMA6A, SEPT5-GP1BB, SF3A2, SF3A3, SFMBT1,
SFTPA1, SGPL1, SH2D4A, SH3GL1, SH3GLB2, SH3KBP1, SHBG, SHROOM1, SIK1, SIK2, SIRT4, SIX5, SLC14A1, SLC14A2, SLC16A14, SLC17A5, SLC22A11, SLC24A3, SLC26A2, SLC27A5, SLC2A13, SLC2A4, SLC30A1, SLC30A5, SLC33A2,
SLC35B1, SLC36A1, SLC39A8, SLC43A2, SLC48A1, SLC4A8, SLC52A3, SLC60A2, SLC61A1, SLC9A7, SLC9C1, SLCO3A1, SLFN5, SLIT3, SLITRK5, SMARCC2, SMCO4, SMIM12, SMIM29, SMIM3, SMIM5, SMNDC1, SMPD4, SNAI1, SNAPC4,
SNAPC5, SNAR-C4, SNHG11, SNHG20, SNHG7, SNORA13, SNORA17A, SNORA17B, SNORA24, SNORA71D, SNORA71E, SNORA84, SNORD124, SNORD54, SNRPE, SNX18, SNX19, SOAT1, SOCS1, SOCS2, SOCS3, SOFU1, SORCS2, SORL1, SOST,
SPAG1, SPATA20, SPATA2L, SPECC1, SPEF1, SPEF2, SPHK1, SPOCK1, SPP1, SPR, SPRYD7, SPTB, SRCIN1, SRD5A3, SRGAP1, SRP9, SRRM3, SRSF8, SRSF9, SRXN1, SSBP1, SSH2, ST6GALNAC2, ST8SIA1, STAG1,
STAG2, STARD10, STAT6, STAU2, STEAP1, STIM1, STK10, STK17A, STK3, STK32B, STK4, STOML1, STRA13, STUM, STX16, STX16-NPEPL1, STX3, SUDS3, SUFU, SUGCT, SULF2, SUOX, SVIL, SYCE3, SYNM,
SYS1, SYS1-DBNDD2, SYT17, SYT8, TAB1, TAF1C, TAFA2, TAFA3, TAMM41, TAS1R1, TASOR2, TATDN1, TBC1D8, TBX1, TBX3, TCAM1P, TCEA2, TCEAL1, TCERG1, TCP11, TCTN3, TDRD7, TEDC1, TERC, TEX261,
TEX55, TFAP2C, TFAP4, TFE3, TFEB, TGM2, THAP11, THBS1, THBS3, THEM6, TIGD2, TINF2, TIPARP, TIPARP-AS1, TIPE2, TLCD1, TLCD4-RWDD3, TLL2, TLR5, TM7SF2, TM7SF3, TMBIM1, TMBIM6, TMC5, TMC7,
TMEM102, TMEM106C, TMEM109, TMEM121, TMEM141, TMEM158, TMEM167B, TMEM170A, TMEM179B, TMEM184A, TMEM260, TMEM267, TMEM51, TMEM51-AS1, TMEM65, TMEM82, TMEM92, TMEM95, TMPO, TMTC2, TNFAIP8L2-SCNM1, TNFRSF12A, TNFRSF21, TNNI2, TOMM20L,
TOMM22, TOMM40L, TOMM6, TONSL, TOR2A, TOX4, TP53, TP53I3, TPD52L1, TPGS1, TPR, TRABD2A, TRAF6, TRAM1, TRAPPC3, TRAPPC5, TRIB1, TRIL, TRIM13, TRIM45, TRIM46, TRIM47, TRIM58, TRIM65, TRIM8,
TRMO, TRPC4AP, TSC22D2, TSEN54, TSFM, TSHR, TSLIG3C, TSSC4, TTC19, TTC21B, TTC33, TTC5, TTC9B, TTLL4, TUBA1B, TUBB2A, TUBBP5, TUBGCP2, TYSND1, U2AF1, U2AF2, UBE2G2, UBE2L6, UBE2Q1, UBE2Q2P1,
UBE2T, UBE3D, UBE4B, UBFD1, UBXN1, UCHL3, ULK2, UNC45A, UNC5CL, UNKL, UPK2, UQCC2, UQCRC1, USH1G, USO1, USP2, UTP23, UTP3, UTP6, VDR, VEGFA, VKORC1, VPS13D, VPS18, VPS36,
VPS37D, VPS4A, VSIR, WAPL, WARS1, WDR18, WDR25, WDR38, WDR41, WDR70, WNT1, WNT11, WNT2B, WNT7B, WNT9A, WWOX, XKR8, XKR9, XTBD1, XXYLT1, XYLB, YARS2, YBX2, YDJC, YOD1,
YTHDF2, YY1, ZBBX, ZBTB34, ZBTB39, ZBTB7B, ZC3H10, ZC3H12C, ZCCHC4, ZDHHC1, ZDHHC8, ZDHHC8BP, ZFAND4, ZFP64, ZFP91, ZFP91-CNTF, ZFTA, ZFYVE9, ZHX2, ZMYM2, ZNF114, ZNF20, ZNF219, ZNF25, ZNF282,
ZNF3, ZNF34, ZNF341, ZNF354A, ZNF383, ZNF398, ZNF425, ZNF462, ZNF491, ZNF503, ZNF503-AS2, ZNF511, ZNF554, ZNF576, ZNF580, ZNF593, ZNF594, ZNF703, ZNF706, ZNF746, ZNF777, ZNF783, ZNF786, ZNF833P, ZNF843,
ZNHIT2, ZNRF2, ZSWIM7, ZW10, ZYX, ZZZ3
